Curated gene-disease associations, DisGeNET
Organism: Homo sapiens

Severe combined immunodeficiency due to CTPS1 deficiency: CTPS1
Severe combined immunodeficiency due to adenosine deaminase deficiency: ADA
Severe combined immunodeficiency with sensitivity to ionizing radiation: DCLRE1C, LIG4
Severe congenital neutropenia: HAX1, VPS45, DDX41
Severe dermatitis, multiple allergies, metabolic wasting syndrome: DSG1, DSP
Severe early-onset axonal neuropathy due to mitofusin 2 deficiency: MFN2
Severe hereditary factor VIII deficiency disease: F8
Severe myopia: COL18A1
Severe neonatal lactic acidosis due to NFS1-ISD11 complex deficiency: NFS1, LYRM4
Severe periodontitis: CTSC
Severe psychomotor retardation: STRADA
Sex Cord-Stromal Tumor: GNAS, DICER1
Sex Reversal, Female, With Dysgenesis Of Kidneys, Adrenals, And Lungs: WNT4, WNK4
Sexual Infantilism: CYP19A1
Sexually disinhibited behavior: TRPV4
Shared Paranoid Disorder: CALR, ESR1, GSTP1
Sheehan Syndrome: CYP17A1, CYP19A1, PRL
Shock: AVP
Shock, Cardiogenic: EPO, PLAT, SOD2
Shone complex: MYH6
Short QT Syndrome 3: KCNJ2
Short Qt Syndrome: KCNQ1
Short Stature, Idiopathic, Autosomal: GHR, GHSR
Short bowed radii: WNT7A
Short digit: HNRNPR
Short neck (in some patients): ACTG1
Short rib-polydactyly syndrome, Beemer type: IFT80, IFT122
Short upturned nose: ACTG1
Shprintzen-Goldberg syndrome: SKI, FBN1
Shy-Drager Syndrome: AVP
Sialic Acid Storage Disease, Finnish Type (disorder): SLC17A5, GNE
Sialidase deficiency: NEU1
Sialidosis, type 2: NEU1
Sialorrhea: TAC1
Sialuria: GNE, SLC17A5
Sick Building Syndrome: PNPLA6
Sick Sinus Syndrome 2, Autosomal Dominant: HCN4
Siderius X-linked mental retardation syndrome: PHF8
Simple Partial Seizures: KCNT1
Simple Pulmonary Eosinophilia: MYD88
